LINC02915 (Homo sapiens): relations recorded in curated interaction databases

LINC02915 interacts with CRKL (IntAct/BioGRID) [PMID 26496610]; GUK1 (BioGRID) [PMID 33961781].